Tumor Lysis Syndrome
Homo sapiens, Harmonizome dataset DisGeNET Gene-Disease Associations

Link: https://www.disgenet.org/browser/0/1/0/C0041364
Set type: disease
Association: gene-disease associations curated from genetic association studies
Measurement: genetic association by data aggregation from genome-wide association and other genetic association studies

Genes (11):
- LAMC2 (laminin subunit gamma 2)
- TAL1 (TAL bHLH transcription factor 1, erythroid differentiation factor)
- CSF2 (colony stimulating factor 2)
- GOPC (golgi associated PDZ and coiled-coil motif containing)
- STIL (STIL centriolar assembly protein)
- RTEL1 (regulator of telomere elongation helicase 1)
- BCL2 (BCL2 apoptosis regulator)
- FBLIM1 (filamin binding LIM protein 1)
- FOLH1 (folate hydrolase 1)
- PMEL (premelanosome protein)
- FUS (FUS DNA/RNA binding protein)
